Organism: Homo sapiens
Source: Harmonizome dataset GeneRIF Biological Term Annotations
Set type: biological term
Association: gene-biological term associations from literature-supported statements describing functions of genes
Measurement: association by literature curation

Genes (7):
- AQP1 (aquaporin 1 (Colton blood group))
- CXCR4 (C-X-C motif chemokine receptor 4)
- EGFR (epidermal growth factor receptor)
- HIF1A (hypoxia inducible factor 1 subunit alpha)
- MIR200A (microRNA 200a)
- VEGFA (vascular endothelial growth factor A)
- VHL (von Hippel-Lindau tumor suppressor)

Gene list: hemangioblastomas
